Medullomyoblastoma
Homo sapiens, DisGeNET, all sources

UMLS: C0205833
Class: Neoplastic Process

Score 0.3 or more (43):
- MYC (MYC proto-oncogene, bHLH transcription factor)
- OTX2 (orthodenticle homeobox 2)
- APC (APC regulator of Wnt signaling pathway)
- ATOH1 (atonal bHLH transcription factor 1)
- BRCA2 (BRCA2 DNA repair associated)
- CCNE1 (cyclin E1)
- CDK6 (cyclin dependent kinase 6)
- CTNNB1 (catenin beta 1)
- DNMT1 (DNA methyltransferase 1)
- ERBB2 (erb-b2 receptor tyrosine kinase 2)
- ESR2 (estrogen receptor 2)
- FLI1 (Fli-1 proto-oncogene, ETS transcription factor)
- HIC1 (HIC ZBTB transcriptional repressor 1)
- MPL (MPL proto-oncogene, thrombopoietin receptor)
- MYCL (MYCL proto-oncogene, bHLH transcription factor)
- MYCN (MYCN proto-oncogene, bHLH transcription factor)
- PDGFRA (platelet derived growth factor receptor alpha)
- PIK3CG (phosphatidylinositol-4,5-bisphosphate 3-kinase catalytic subunit gamma)
- PTCH1 (patched 1)
- BRD2 (bromodomain containing 2)
- S100A4 (S100 calcium binding protein A4)
- S100A6 (S100 calcium binding protein A6)
- S100A10 (S100 calcium binding protein A10)
- SCG5 (secretogranin V)
- SKP2 (S-phase kinase associated protein 2)
- STAT3 (signal transducer and activator of transcription 3)
- VAV1 (vav guanine nucleotide exchange factor 1)
- KAT6A (lysine acetyltransferase 6A)
- BRD3 (bromodomain containing 3)
- PTCH2 (patched 2)
- IRS2 (insulin receptor substrate 2)
- SCML2 (Scm polycomb group protein like 2)
- RASSF1 (Ras association domain family member 1)
- KDM4B (lysine demethylase 4B)
- KDM4C (lysine demethylase 4C)
- BRD4 (bromodomain containing 4)
- PRAME (PRAME nuclear receptor transcriptional regulator)
- SUFU (SUFU negative regulator of hedgehog signaling)
- EHMT1 (euchromatic histone lysine methyltransferase 1)
- L3MBTL2 (L3MBTL histone methyl-lysine binding protein 2)
- L3MBTL3 (L3MBTL histone methyl-lysine binding protein 3)
- STRADA (STE20 related adaptor alpha)
- SMYD4 (SET and MYND domain containing 4)
